Kinase: MAP2K4 (mitogen-activated protein kinase kinase 4)
Organism: Homo sapiens
Source: KEA3, prePPI library
Content: binding partners predicted by PrePPI

Interacting proteins (291):
AAK1, ABI1, ABL2, ACVR1, ACVR2A, ADRB2, AIDA, AKT1, AKT2, APC, APP, ARRB1, ARRB2, ATM, AXIN1, BARD1, BCCIP, BCR, BIRC2, BIRC7, BLNK, BMPR1A, BMPR2, BRAF, BRCA1,
BTRC, CAMK1, CAMKK2, CAPRIN1, CCNA2, CCNB1, CCND1, CCNG1, CDC37, CDC42BPA, CDC5L, CDC7, CDK1, CDK12, CDK13, CDK14, CDK17, CDK18, CDK2, CDK4, CDK7, CDK8, CDK9, CDKL1, CDKL2,
CFLAR, CHUK, CILK1, CLK4, CRK, CRKL, CSNK1A1, CSNK1D, CSNK1E, CSNK1G1, CSNK1G3, CSNK2A1, CSNK2A2, CSNK2A3, CTNNB1, CTR9, CUL3, DAPK3, DAXX, DBNL, DUSP10, DUSP22, DUSP3, DUSP4, DYRK1A,
EFNA4, EGFR, EIF2AK2, EP300, ERBB2, ERBB4, ESYT2, EZR, FER, FGD4, FGFR1, FGFR3, FLNA, FLNB, FLNC, FLT1, FOXO1, FRS2, FYN, G3BP2, GCH1, GEMIN5, GPS2, GRB2, GSK3A,
GSK3B, HACD3, HDAC3, HIPK1, HIPK2, HIPK3, HSPA4, IGF1R, IKBKB, ILK, INSR, IRAK4, IRS1, IRS2, ITCH, JAK1, JAK2, JUN, KTI12, LMTK2, LRRK2, LYN, MADD, MAP2K1, MAP2K2,
MAP2K4, MAP2K5, MAP2K6, MAP2K7, MAP3K1, MAP3K10, MAP3K11, MAP3K12, MAP3K13, MAP3K14, MAP3K2, MAP3K20, MAP3K21, MAP3K3, MAP3K4, MAP3K5, MAP3K6, MAP3K7, MAP3K8, MAP3K9, MAP4K1, MAP4K2, MAP4K3, MAP4K4, MAP4K5,
MAPK1, MAPK10, MAPK12, MAPK14, MAPK3, MAPK6, MAPK7, MAPK8, MAPK8IP1, MAPK8IP2, MAPK8IP3, MAPK9, MAPKAPK2, MAPKAPK5, MARK2, MEN1, MERTK, MINK1, MUL1, NBR1, NCOR1, NEK3, NEK4, NEK7, NLK,
NPHS1, NRBP1, OXSR1, PAK1, PAK2, PAK3, PDCD4, PFAS, PIM2, PKN1, PKN2, PML, PPP2CA, PPP2R1A, PRKAA1, PRKACA, PRKACB, PRKCA, PRKCD, PRKCE, PRKCH, PRKCI, PRKCQ, PRKD3, PRKG1,
PRP4K, PSEN1, PSKH1, PSMD1, PSMD10, PTK2, PTK2B, PTPN11, PXK, RAD21, RAD23B, RAF1, RASA1, RB1CC1, RBBP8, RET, RIPK1, RIPK2, RIPK3, ROCK1, ROCK2, ROR2, RPS6KA3, RPS6KB1, RPS6KC1,
RYK, SCYL2, SFN, SGK3, SH2D3A, SH2D3C, SH3RF1, SHC1, SIK3, SIRT1, SLK, SPAG9, SRC, SRPK1, SRPK2, STK17B, STK24, STK25, STK26, STK3, STK32C, STK38, STK38L, STK39, STK4,
STRADB, STX17, SUMO1, SYK, TAB2, TAOK1, TAOK2, TAOK3, TBK1, TEK, TERF1, TERF2, TGFBR1, TLK1, TLK2, TNIK, TOR1AIP1, TRAF2, TRAF4, TRAF6, TRIB1, UBE2D3, UBE3A, UBR2, UBR5,
UHMK1, ULK2, VASP, VRK2, VRK3, WNK1, WNK2, WNK3, XIAP, YES1, YWHAB, YWHAE, YWHAG, YWHAH, YWHAQ, YWHAZ
